# ITGAL

Organism: Homo sapiens
Source: miEAA, miRTarBase mature

microRNAs (13):
hsa-miR-212-5p, hsa-miR-4764-3p, hsa-miR-378a-5p, hsa-miR-3189-3p, hsa-miR-125a-3p, hsa-miR-6821-3p, hsa-miR-4667-3p, hsa-miR-6790-3p, hsa-miR-764, hsa-miR-6878-3p, hsa-miR-3934-5p, hsa-miR-640, hsa-miR-6865-3p
